NEDD1
Homo sapiens, Harmonizome dataset NURSA Protein-Protein Interactions

neural precursor cell expressed, developmentally down-regulated 1.  (NCBI Entrez Gene Database, 121441)

Link: http://www.ncbi.nlm.nih.gov/gene/121441
Set type: interacting protein
Association: protein-protein associations by co-occurrence of proteins in complexes recovered using IP-MS
Measurement: protein complex by immuno-precipitation followed by mass spectrometry

Genes (9):
TUBGCP3, TUBG2, TUBGCP2, TUBG1, TUBGCP4, TUBGCP6, TUBGCP5, MZT2B, NME7
